Cell type: Adipocytes, Blood
Species: Mus musculus
Database: singleCellBase
Subtypes: Pre-adipocytes
Papers: A Wnt-mediated transformation of the bone marrow stromal cell identity orchestrates skeletal regeneration | Single cell transcriptomics identifies a unique adipose lineage cell population that regulates bone marrow environment
Tissue: Blood

Markers, PMID 31949165 (2):
- Lepr (leptin receptor)
- Adipoq (adiponectin, C1Q and collagen domain containing)

Markers, PMID 31949165 (3):
- Cxcl12 Kitl
- Fgf7 (fibroblast growth factor 7)
- Il7 (interleukin 7)

Markers, PMID 32286228 (1):
Ms4a4d
